GO term: cytoplasm to vacuole targeting by the NVT pathway
Species: Candida dubliniensis CD36
Database: Gene Ontology annotations
Description: A pathway targeting soluble cytosolic proteins to the vacuole lumen. It uses a selective autophagy receptor protein Nbr1, which is an ortholog of mammalian NBR1, and is remotely related to S. cerevisiae Cvt pathway receptor protein Atg19. Similar to the Cvt pathway, the cargos transported by this pathway are hydrolases, which presumably contribute to the hydrolytic activities in the vacuole lumen. Different from the Cvt pathway, this pathway does not require the macroautophagy machinery, but instead relies on the ESCRT machinery for cargo sequestration. This pathway is observed in the fission yeast S. pombe.
Identifier: GO:0120113
Synonyms: protein localization by the Nbr1-mediated vacuolar targeting pathway
Parent terms: is a protein targeting to vacuole
Aspect: biological process
Evidence codes: IEA electronic annotation

Genes annotated directly: acts upstream of or within, IEA (5):
APE2, CD36_50560, LKH1, RSP5, VPS27
